Eudyptes chrysolophus: curated Gene Ontology annotations
Source: UniProt-GOA
Evidence codes: ISS sequence or structural similarity

mitochondrial inner membrane (cellular component, GO:0005743)
- MT-CYB (Cytochrome b): located in, ISS
